# hsa-miR-200b-3p (part 2 of 2)

Organism: Homo sapiens
Source: DIANA-TarBase v9

Targets supported by HITS-CLIP, RNA-Seq, continued:
- HPS5 (HPS5 biogenesis of lysosomal organelles complex 2 subunit 2)
- HSPA13 (heat shock protein family A (Hsp70) member 13)
- IER5 (immediate early response 5)
- ITGA1 (integrin subunit alpha 1)
- JKAMP (JNK1/MAPK8 associated membrane protein)
- KANK2 (KN motif and ankyrin repeat domains 2)
- KDSR (3-ketodihydrosphingosine reductase)
- LBR (lamin B receptor)
- LOX (lysyl oxidase)
- MAPRE1 (microtubule associated protein RP/EB family member 1)
- MCFD2 (multiple coagulation factor deficiency 2, ER cargo receptor complex subunit)
- MEX3D (mex-3 RNA binding family member D)
- MORC3 (MORC family CW-type zinc finger 3)
- N4BP2 (NEDD4 binding protein 2)
- NBR1 (NBR1 autophagy cargo receptor)
- NCS1 (neuronal calcium sensor 1)
- NEGR1 (neuronal growth regulator 1)
- NPTX1 (neuronal pentraxin 1)
- NRP1 (neuropilin 1)
- NUDT3 (nudix hydrolase 3)
- OSTM1 (osteoclastogenesis associated transmembrane protein 1)
- PAK2 (p21 (RAC1) activated kinase 2)
- PHTF2 (putative homeodomain transcription factor 2)
- PITPNM3 (PITPNM family member 3)
- PMAIP1 (phorbol-12-myristate-13-acetate-induced protein 1)
- PPM1F (protein phosphatase, Mg2+/Mn2+ dependent 1F)
- PPP2R1B (protein phosphatase 2 scaffold subunit Abeta)
- PPP4R2 (protein phosphatase 4 regulatory subunit 2)
- PRKACB (protein kinase cAMP-activated catalytic subunit beta)
- PTPN11 (protein tyrosine phosphatase non-receptor type 11)
- PTPN14 (protein tyrosine phosphatase non-receptor type 14)
- RALGPS2 (Ral GEF with PH domain and SH3 binding motif 2)
- RAP1B (RAP1B, member of RAS oncogene family)
- RAP2C (RAP2C, member of RAS oncogene family)
- RDH10 (retinol dehydrogenase 10)
- RUSC2 (RUN and SH3 domain containing 2)
- SDC2 (syndecan 2)
- SERINC1 (serine incorporator 1)
- SERPINH1 (serpin family H member 1)
- SLC35D1 (solute carrier family 35 member D1)
- SMAD2 (SMAD family member 2)
- SRF (serum response factor)
- STX1A (syntaxin 1A)
- VMP1 (vacuole membrane protein 1)
- WIPF1 (WAS/WASL interacting protein family member 1)
- ZCCHC24 (zinc finger CCHC-type containing 24)
- ZFTA (zinc finger translocation associated)
- ZSWIM4 (zinc finger SWIM-type containing 4)
- ZYG11B (zyg-11 family member B, cell cycle regulator)

Targets supported by HITS-CLIP, RNA-Seq, qCLASH (31):
YWHAG, SLC35F5, NEDD4, ZEB2, SHCBP1, SCD, RNGTT, EPDR1, SRP72, PIM2, RPS6KB1, JAG1, SNTB2, RNF139, STRN, EXT1, ZFP36, GFPT1, PIP4K2A, SMARCD1, DCBLD2, ZDHHC18, RAPGEF2, RIC1, SLC35B4,
DENND5B, TES, MPRIP, TMEM33, JAZF1, TMEM245

Targets supported by HITS-CLIP, qCLASH (70):
ABL2, ACACA, ADAM10, ANLN, ANP32B, CLASP2, CNEP1R1, CTNNAL1, CYTH3, DMXL1, EIF3A, EIF3L, EPS15, ERO1A, FHOD1, FLNA, FUS, GARS1, GLG1, GOLIM4, GPATCH1, HECTD1, HERPUD2, IKBKB, IQGAP1,
KIF13A, KLHDC10, LAMTOR3, LRBA, MAP4K3, MARCHF6, MTPN, MXD4, MYBL1, NOMO2, NOTCH2, PAPOLG, PEX1, PLPP5, PM20D2, POLQ, PPP4R1, PSAP, PTBP1, RAB3GAP1, RAC1, RBM15, RNF213, RRN3, RSRC2,
SECISBP2, SERINC3, SLC12A2, SLC25A36, SMG1, SMURF2, SNAPC1, SOWAHC, SRSF1, SUGT1, TOP1, TUBGCP3, USP27X, USP31, USP47, USP7, VEZF1, VPS35, WDR19, ZNF354B

Targets supported by Luciferase Reporter Assay (7):
RAB18, RAB21, DNMT3B, RAB23, HOXB5, RNF2, RAB3B

Targets supported by Luciferase Reporter Assay, PAR-CLIP, RNA-Seq (1):
- ZEB1 (zinc finger E-box binding homeobox 1)

Targets supported by Luciferase Reporter Assay, PAR-CLIP, RNA-Seq, Western Blot (1):
- XIAP (X-linked inhibitor of apoptosis)

Targets supported by Luciferase Reporter Assay, PAR-CLIP, Western Blot, qPCR (1):
- NOTCH1 (notch receptor 1)

Targets supported by Luciferase Reporter Assay, RNA-Seq, Western Blot, qPCR (1):
RND3

Targets supported by Luciferase Reporter Assay, Western Blot (1):
BCL2

Targets supported by Luciferase Reporter Assay, Western Blot, qPCR (1):
CDKN1B

Targets supported by Microarrays (542):
SPINK1, TWNK, ZNF260, CDC42BPB, SPINK2, ITGA6, SLMAP, PMF1, METTL14, DNAJC10, DNAAF11, CREB3L2, SLC34A1, SLC18A1, NABP2, NETO2, HLA-DMA, TMEM39B, ECE2, JPT1, PLD6, ARF4, RAMAC, TNFRSF13B, PGM5,
SLC36A1, NETO1, SAMD9, PEF1, FAM174B, ANXA1, ASS1, RAB29, KLK3, WDR76, ANO1, BTC, ALOX5, RRS1, FAM222B, CLYBL, FBXO28, LCN2, BYSL, PUS7, SPPL2B, AKR1C3, IRS4, C5, HSPA1B,
HPGD, MAPT, SLC9C1, SYTL2, CRK, ZNF843, RNF133, NOCT, GABRQ, CYFIP2, SLC8A3, SLC7A6OS, SIPA1L3, PTRH1, DUSP2, SMURF1, H2BC5, MAP3K8, RRP1B, H2AC20, ZCWPW2, ALDH3A2, TINAGL1, PIGX, ZNF296,
SEC23IP, GBP2, GCNT1, SEC23B, TSLIG3A, WDR44, NXT2, ZNF134, GGACT, SRPX, DDX31, KLHDC7A, SAT2, CCDC121, MTERF4, MYOF, SERPINA6, MRAS, CHMP4A, BMP2, TMEM47, ZFP37, EPAS1, RIOK2, GPC5,
SPAM1, TRMU, FBRSL1, DNAAF5, SEMG1, ST3GAL1, TCEA1, CTIF, CDKN1A, DDIAS, SIT1, CDR2L, ANXA13, SLC25A23, PIWIL4, TMEM44, ANKRD29, CCT6B, PRSS21, NTN5, MFGE8, CCDC86, MAPRE3, FBXO45, ZC2HC1A,
RSL24D1, XRCC1, ELMOD3, S100A2, KAT2B, ICE2, TMEM217, CCND1, DEPTOR, TCN2, NFKBID, ENTPD6, NIPA1, TRNT1, OTUD1, ZRSR2, C4BPB, CD55, PLP1, AMD1, ARL14, HLA-DOA, RHOD, CHCHD4, CABLES1,
ALDH3B1, DNAJB11, TM4SF5, BMP4, MESD, ZNHIT3, MEST, ZNF563, CKB, GNG13, KLK6, SLC25A2, TAGLN, SSUH2, PNOC, MXRA5, SMN2, ESAM, SPRY2, PHLDA3, TNFRSF25, NKIRAS2, IFI27, FSCN2, SRPRB,
RABGGTA, PLPP6, ZNF24, DERL2, TTC14, ZNF875, GFPT2, KCNK10, DDX18, MAL, PRSS33, CIRBP, H2BC21, POMK, NIPAL3, DNM3, RPP30, B3GALNT2, PPT1, UFSP1, CHAC2, PLAAT3, BACE2, SRY, ADORA2B,
PFKFB3, SELENOS, WDR72, TUBB2B, ZNF550, MTMR12, PARP3, LIPA, NCR3LG1, RIOK3, GHR, LYAR, CLDN1, TMEM31, CA13, STEAP1, GALNT6, LYNX1, PCMTD1, IFNB1, KPNA5, UGT2B17, CCDC28A, KCNK1, TCEA2,
OR4K17, RIOX1, ATF6, OLFM4, TM4SF1, SH3PXD2B, SERPINB9, EVA1C, IFTAP, VILL, CAPN5, POLR1C, TSPAN5, ST6GALNAC5, MDK, ART1, EIF2AK3, UTP14C, MTG2, PROC, PRSS23, SBF1, TMEM186, TMEM150B, STX1B,
C5orf22, UGT8, TMC6, GCLM, KRT12, GSN, EIF5, LIAT1, ITPKB, ABCB1, FAM149B1, KRT2, TFF3, TLE2, RRP9, TRIM38, OXT, SLC30A10, H2AC7, CBX6, BAIAP2L1, IL21, FOSB, ADARB1, PIGZ,
CYP27B1, COMMD1, TSPAN31, TESC, LAMA3, DTD1, UBE2D2, RABAC1, PPAN-P2RY11, RS1, PLB1, PLA2G10, IQCC, CEBPA, TTR, DCAF4L2, AGA, KRT222, MGAT4B, IFIT5, ST6GAL1, LYG1, R3HCC1, FOXA3, SEC61A2,
SLC5A10, PLAUR, A4GALT, MRAP2, TRIT1, CYP4V2, PSENEN, UTP25, ZNF790, ZNF493, MYO1B, RYK, IFI6, BNIP3L, HPSE, CDK5R1, CAPN13, ZNF485, PMEPA1, PDYN, KRT81, TOX2, SSR2, PPBP, CLCN2,
COX7A2L, SLC16A6, ADGRA1, MT1G, SHANK2, SLC4A1AP, PNPLA7, KIF5C, GEMIN5, IRF9, AIRIM, MEP1A, CLN8, MX1, E2F5, VHLL, CAVIN1, E2F6, SLC22A3, SPIRE2, TXNRD1, TLCD3A, RNF25, PLBD2, TMC4,
GPHRB, CCNB1IP1, SACK1E, TXNRD2, LINC01559, PNMA1, MYOG, NOM1, DHRS9, HPCAL1, AKR1B10, ZNF233, SLC5A7, NOP2, ZNF490, MT1F, POLR1G, CEACAM6, ERVMER34-1, NUS1, FAM220A, GEMIN6, CD44, ONECUT2, CCDC92,
CDK20, PBDC1, EOGT, DNAJC25, ABLIM2, TTC13, RTN2, TIMM8B, KLHL22, RBM3, CD59, KLHL13, SYTL3, RUNX1, ASB13, VGLL1, OLA1, HOXB3, SUSD1, CDHR5, SERP2, H2BC26, PELI2, REXO5, CA12,
EXOSC6, SLC9B1, KLHL36, STT3A, GBP3, PTPRR, PEX14, IMP4, EIF3J, TRAPPC12, ADGRF1, IRF7, CTSL, C1QTNF1, MLST8, NR4A3, UFM1, CXCR4, IFI16, TTC5, NUFIP1, RGCC, C19orf33, KRT17, MPHOSPH6,
WARS2, CYSRT1, RGMB, CENPU, ABHD17C, RAB12, ZNF26, MYC, ACYP2, EVI5L, TP53RK, SEC24A, TSPAN16, GABRA1, ASCL2, CAPN8, HTRA3, ATG16L1, DMKN, UPP2, FAM120AOS, ANXA3, EDN1, CLDN2, BBLN,
RTN4R, DPP4, SRMS, SLC10A4, MMP28, FASTKD2, HK3, KCNK7, FJX1, NAMPT, FUT8, ASTE1, ZNF503, ZNF202, ISG20, EPSTI1, ZNF112, AHNAK2, SLCO4C1, TUBB4A, SHROOM3, SLC25A33, POP4, ATP10B, TLE6,
PGM3, CAVIN3, MRPS14, KLC4, PTPN20, ZC3H10, HSPA1L, GPAT3, NKG7, OTUD7A, MMP7, CHPF, LAMC3, TIE1, HES5, BAMBI, EPOP, CFAP36, WARS1, KRT20, CA2, UBL3, MAOB, LRRC49, RELL1,
MMP8, CDR2, H2BC18, ARFGAP3, UGT1A6, SLC6A9, TRAP1, ZNF784, NOX3, PYGL, TRIM10, CLBA1, AKR1C2, TMCO4, SANBR, ZNF2, DSE, PDE9A, SERPINA4, YME1L1, CDS2, ZNF385B, BMPR2, GSAP, MARCHF3,
LCN6, SMTN, ODF1, MT1E, CCDC91, TC2N, BEND3, PRMT7, GPRC5B, CGNL1, PROM2, MT2A, ARRDC4, B3GAT3, ANXA5, CCT6A, SNAP23

Targets supported by Microarrays, PAR-CLIP (15):
AXIN2, CAB39, CDV3, CLCF1, DBN1, HLA-B, NIBAN1, NOP58, SETD7, SMAD3, SMAD4, SQSTM1, TSC22D1, TSR2, ZNF217

Targets supported by Microarrays, PAR-CLIP, RNA-Seq (1):
- GRB10 (growth factor receptor bound protein 10)

Targets supported by Microarrays, RNA-Seq (18):
- ABLIM3 (actin binding LIM protein family member 3)
- ADAM19 (ADAM metallopeptidase domain 19)
- ADM (adrenomedullin)
- ADRA2A (adrenoceptor alpha 2A)
- CAV1 (caveolin 1)
- CYP1B1 (cytochrome P450 family 1 subfamily B member 1)
- EMP1 (epithelial membrane protein 1)
- FOXC2 (forkhead box C2)
- FZD6 (frizzled class receptor 6)
- LAMA4 (laminin subunit alpha 4)
- LBH (LBH regulator of Wnt signaling pathway)
- MAP1LC3B (microtubule associated protein 1 light chain 3 beta)
- MYADM (myeloid associated differentiation marker)
- PFKFB4 (6-phosphofructo-2-kinase/fructose-2,6-biphosphatase 4)
- PRR5L (proline rich 5 like)
- TGFBI (transforming growth factor beta induced)
- TMEM65 (transmembrane protein 65)
- TUBB3 (tubulin beta 3 class III)

Targets supported by Microarrays, RNA-Seq, qCLASH (1):
PGM2L1

Targets supported by Microarrays, qCLASH (7):
KCMF1 GPX8 PER3 PKDCC SSH1 TRIM28 NEMF

Targets supported by PAR-CLIP (253):
H1-3, UHMK1, DDX47, CLDN4, ITGAE, TET1, BTBD10, MID1IP1, UHRF2, MOCS2, ZNF541, ARHGAP12, NT5C2, ECPAS, ASNS, PRR36, C8orf76, RNF4, SCRN1, TIA1, NAPG, MCTP2, ACTN4, ZNF507, KRI1,
TMCO1, ZBTB38, TULP4, ATXN7-1, KLC2, BRD1, ACO2, NONO, PRKDC, SHISA5, RABL3, CDT1, SNX21, CERS2, C22orf39, THUMPD3, NDN, SLC29A2, ALPI, GRB2, DMWD, ACBD3, TBX18, GTF2B, RO60,
LAT2, TMEM229B, ZNF623, ZNF384, CREBZF, NUP43, CPSF3, HLA-A, CNOT3, HAO1, SF1, ANP32E, KCP, RNF168, HERPUD1, ZBTB5, SPEN, ITSN2, CDADC1, FBXL4, FANCF, AGAP2, CYTIP, STK25, UBE2Z,
RFC1, MANEA, PTGFRN, ASNSD1, MYH9, TOPBP1, ZCCHC3, BCL11A, IL6R, GGNBP2, CNOT4, TPP1, FAM199X, OSGIN2, TWF1, NUP210, ZFYVE26, LMNA, PRKAA1, GON4L, HOXC11, RGMA, MRPL44, FOXK1, ISCU,
FNTB, ZBTB44, RAF1, DUSP16, ADAR, ACTG1, DMPK, CTNND1, DNM1L, ZNHIT6, YTHDF3, MICAL1, SLAIN2, PYURF, CD81, DONSON, RIMKLB, NFATC2, ZNF512B, SREBF1, KDM5B, TOPORS, G3BP2, TP53INP1, MREG,
FBXL2, JMY, TNPO2, DSP, OTUD4, OSBP, MARK3, ZMYM3, GSE1, TAF4, EIF4A2, ELOC, SNRNP200, MYLIP, YIF1B, NFIC, WDR82, ZC3H12C, YLPM1, LONP2, SEPTIN6, PAPSS2, RPL35, PSMD12, RPS6,
MKNK2, ZBED8L, SACS, ECH1, ACOX1, M6PR, FAM114A1, RNFT2, USO1, AP2B1, MALT1, MGAT3, FAM167A, S100A16, MTHFD2, SMCR8, IFNGR2, DYNLL2, SNX29, UBXN4, TARS2, ITPRIPL1, ARMC8, GJC1, RAI1,
ELP3, KMT2D, C6orf89, ZBTB35, SARAF, MRFAP1, B4GALT1, HIC2, MLX, ACTN1, F11R, PRPF4, MAN1A1, SLC39A9, CLSPN, CHURC1, PRPS1, NPTXR, TPM4, TAOK3, DDI2, CYTH4, CLMN, GOSR2, SUPT6H,
SELENON, EP400, COX11, GTF3C2, NBN, IMPDH2, TOB2, PKP2, RPRD2, PRRC2B, TSC1, WBP1, CIAO1, LRP10, CDK11B, SPATS2L, SLC39A7, KIF1C, EIF2AK4, SUPT5H, NCAM2, ZNF692, CEP55, NDC1, SP3,
ARHGDIA, LILRB1, PPRC1, TNFRSF10D, TAP2, MYO9B, KPNA2, MIDEAS, MAP7D1, ATP5MJ, SLC2A14, ANKRD40, HAT1, YWHAE, MMP24, UBE2W, MAPK7, TNRC6B, USP46, IRF2BPL, PAK6, TMEM68, BTBD2, AHRR, UBE2G2,
FLNB, CLASRP, NEURL4

Targets supported by PAR-CLIP, RNA-Seq (24):
- ARL5A (ARF like GTPase 5A)
- ELK4 (ETS transcription factor ELK4)
- ODC1 (ornithine decarboxylase 1)
- F2R (coagulation factor II thrombin receptor)
- FOXF1 (forkhead box F1)
- CDKN2AIP (CDKN2A interacting protein)
- CEP20 (centrosomal protein 20)
- RAB11FIP2 (RAB11 family interacting protein 2)
- IGF2BP3 (insulin like growth factor 2 mRNA binding protein 3)
- PMP22 (peripheral myelin protein 22)
- STYX (serine/threonine/tyrosine interacting protein)
- CBL (Cbl proto-oncogene)
- LHFPL2 (LHFPL tetraspan subfamily member 2)
- OSMR (oncostatin M receptor)
- ZBTB20 (zinc finger and BTB domain containing 20)
- SLC39A14 (solute carrier family 39 member 14)
- SYNPO (synaptopodin)
- IER5L (immediate early response 5 like)
- TMX1 (thioredoxin related transmembrane protein 1)
- RTKN2 (rhotekin 2)
- MKLN1 (muskelin 1)
- ARHGAP18 (Rho GTPase activating protein 18)
- CLDND1 (claudin domain containing 1)
- UGCG (UDP-glucose ceramide glucosyltransferase)

Targets supported by PAR-CLIP, RNA-Seq, qCLASH (3):
PTPN12 MOB1A RAB8B

Targets supported by PAR-CLIP, qCLASH (14):
ABCC1, ACIN1, AP5S1, ATL2, B4GAT1, GOT1, KMT5A, MDM2, NDFIP2, NECTIN4, PANK3, SMC1A, STIP1, UBE2R2

Targets supported by RNA-Seq (273):
AASDHPPT, ABTB2, ACKR3, ADAM12, ADAM17, ADAM32, ADAMTS10, ADAMTS15, ADAMTS7, ADIPOR2, AGPAT3, AMIGO3, AMTN, ANAPC13, ANGPT1, ANKRD28, ANPEP, ARC, ARHGAP19, ARL2BP, ARMC10, ATF3, ATXN7L2, AXL, BASP1,
BCAP29, BEST1, BLOC1S6, BMERB1, BNC2, BPGM, BPNT2, BTBD19, CACNA1G, CAP2, CARNMT1, CCN2, CCN3, CCN5, CDC42EP2, CDC42EP3, CDK2, CDKN2B, CMTM3, CNIH4, CNTNAP3, COL4A1, CPNE2, CRIM1, CRTC1,
CSF1, CSRNP1, CTSC, DACT1, DDAH1, DENND5A, DHRS3, DKK1, DLX2, DNAJC3, DNLZ, DNMBP, DUS4L-BCAP29, DUSP7, EDNRA, ELK3, ELMOD2, ERI1, ERRFI1, FBLN5, FBXO32, FERMT2, FEZ2, FGFR1, FHL2,
FHL3, FOXL1, FOXN2, FRMD6, FSTL3, FURIN, FZD2, GADD45B, GAS2L3, GBX2, GCNT2, GDF15, GEM, GLIPR2, GLIS1, GLRX5, GNPDA1, GPSM1, GREM1, GTF2E1, GXYLT1, HEG1, HES1, HHIP, HMOX1,
HS6ST2, HTR1D, ID1, IER3, IFI44L, IFIT2, IGFBP4, IL11, IL12RB2, IPMK, ITGA4, ITGA5, ITGAV, ITGB3, ITPRIP, JUNB, KCNJ12, KCNQ2, KCTD12, KCTD16, KIAA0040, KLF10, LAMB1, LAMC1, LEPR,
LGR5, LIF, LIPG, LRRC8A, LTBP2, MAFA, MAFB, MAMDC2, MAP4K5, MBOAT2, MBTPS2, MCRIP1, MCUR1, ME1, MECOM, MEX3C, MFAP5, MICALL1, MINDY2, MLLT11, MMP2, MOSPD2, MPDZ, MSMO1, MSN,
MTAP, MTFR1, MTMR9, MYOCD, MYPN, NANOS1, NEK10, NEK7, NGEF, NOG, NPNT, NR1D1, NREP, NSMAF, NT5E, NTN4, NUAK1, NUDT19, OLFML2A, OTUD6B, P4HA3, PANX1, PCLAF, PCSK5, PDGFRB,
PDLIM5, PDLIM7, PHACTR2, PHLDA1, PHLDB1, PIK3CA, PINX1, PLA2R1, PLAU, PLCXD2, PLEKHA3, PLEKHG2, PLK3, PLOD2, PLS3, POC1B-GALNT4, POLR1F, PPFIBP1, PREPL, PTAR1, PTHLH, RAP2B, RAPGEF3, RASD1, RASSF8,
RDX, RIPK4, RNF5, ROR1, RPS6KA2, RRAS2, SC5D, SDC4, SEMA3F, SERPINE1, SERPINE2, SGMS1, SGPP1, SH3GL1, SH3YL1, SHISAL1, SLC16A7, SLC20A1, SLC22A4, SLC26A2, SLC39A13, SLC7A11, SLCO2A1, SLFN5, SLIT2,
SMAD6, SMAD7, SNAI1, SNAI2, SNX32, SOAT1, SOCS1, SOX4, SPART, SPOCD1, SSR1, STRADB, SUN2, SUSD5, TAF9B, TBCE, TCIM, TGFB1I1, TGFBR3, TLR4, TMEM43, TMEM64, TMOD3, TMTC1, TNFRSF12A,
TNFSF15, TNXB, TPM1, TPST1, TUFT1, UBASH3B, UBXN8, UCN2, VASN, VGLL3, WNT5A, WWC3, YES1, ZDBF2, ZDHHC9, ZFAND6, ZFHX4, ZFP36L1, ZMAT3, ZNF365, ZNF460, ZNF532, ZYX

Targets supported by RNA-Seq, qCLASH (16):
LRIG1 ELL2 CYTH1 LIMS1 PTPN21 PSAT1 SPRED1 EREG CCDC50 FGF2 NCEH1 EPHA5 IGSF3 YOD1 EGFR PGAM1

Targets supported by qCLASH (179):
ACTR6, ADAMTS16, AJUBA, AKAP12, ALAS1, ALCAM, ALDH9A1, ANKRD33B, API5, ARL5B, ARRB1, ASXL2, ATL3, ATP6V0E1, ATP6V1B2, B4GALT5, C2orf72, CAD, CAPRIN1, CAPZA1, CCDC90B, CCDC9B, CCNG1, CD46, CD58,
CDC50B, CDH3, CHORDC1, CIC, CIP2A, CMTM6, CTC1, DAB2IP, DAZ1, DAZ2, DHX15, DIS3, DMD, DPYSL2, DUSP4, EEF2KMT, EIF3B, EIF4B, EIF4EBP2, ELOB, EML4, ENSG00000282988, ENSG00000289503, FAM120A, FAM76A,
FH, FN3KRP, FNBP1L, FOXK2, FTL, GAPDH, GON7, GTF2I, H2AZ2, H3C8, H4C3, HGD, HIC1, HIP1, HNRNPA1, HNRNPA2B1, HOOK1, HSP90AB1, HSPA4, IER3IP1, IFNGR1, KDELR3, KHDC4, KPNA4, KRT18,
LAMP2, LAMTOR1, LEPROT, LRCH1, LRPAP1, MAGI3, MAP3K6, MAP3K7, MFAP1, MICAL2, MRPS23, MSH3, MT-ATP6, MT-ATP8, MT-CO1, MT-CO3, MT-ND2, MT-ND4, MT-ND4L, MT-ND5, MTHFSD, MXRA7, NADSYN1, NASP, NBAS,
NCAPD3, NDUFB4, NF2, NFE2L3, NFIX, NOMO1, NPC2, NUP205, PABPC1, PAWR, PCNP, PDCD6IP, PEX26, PEX3, PGD, PHF13, PIGM, PIP4K2C, PPP1R37, PPP3CC, PRDX2, PRKCA, PRPF38A, PRRX1, PSMD11,
PTGER2, RAB35, RAD51D, RARS1, RBM28, RBMS1, REEP5, RHOBTB3, RPL14, RPL23A, RPS2, SCIN, SDHC, SEPTIN11, SF3B3, SHROOM4, SKI, SLC2A2, SLC6A6, SLC9A2, SNX5, SP100, SPIRE1, SPTLC1, SRP68,
STARD7, STK4, STT3B, SUPV3L1, SYNJ2, TBC1D9B, TBX3, TET3, TFE3, TGM2, THUMPD2, TM7SF3, TMED2, TMEM161B, TNFRSF10B, TPP2, TSPAN15, TSPYL1, UBE2Q1, UBE3C, VSIG10, WDR62, WWC1, XRCC2, YBX1,
ZCCHC10, ZNF302, ZNF708, ZNRF2
